Organism: Xenopus laevis
Source: Alliance of Genome Resources disease annotations
Evidence codes: IEA electronic annotation

Associated genes (2):
- flna.L (filamin A L homeolog): implicated via orthology, IEA based on FLNA (Hsa)
- flna.S (filamin A S homeolog): implicated via orthology, IEA based on FLNA (Hsa)

Disease: X-linked chronic idiopathic intestinal pseudo-obstruction
An intestinal pseudo-obstruction that has material basis in mutations in the FLNA gene on chromosome Xq28.
Identifier: DOID:0080681
Synonyms: CIIP; CIIPX; CIIP, X-LINKED; Congenital Idiopathic Intestinal Pseudoobstruction; Intestinal pseudoobstruction chronic idiopathic; Intestinal Pseudoobstruction, Neuronal, Chronic Idiopathic, with Central Nervous System Involvement
Parent terms: is a X-linked recessive disease; is a intestinal pseudo-obstruction
